Organism: Escherichia coli K-12
Source: Gene Ontology annotations
Aspect: molecular function
Evidence codes: IDA direct assay

Genes annotated directly (1):
- purR (DNA-binding transcriptional repressor PurR): enables, IDA PMID:1400170

GO term: guanine binding
Binding to guanine.
Identifier: GO:0002057
Parent terms: is a purine nucleobase binding
